Crtc3 (CREB regulated transcription coactivator 3)
Mus musculus, ChIP-Atlas target genes

Method: ChIP-seq peaks within 1 kb of the transcription start site, averaged over public experiments; at most 1,000 genes are listed

Genes ranked by mean peak score (439):
Rbks Babam2 Dct Sik1 Isy1 Pde8a Oasl1 Ptp4a1 Rgs2 Arpc3 Coq10b Apold1 Asmt Crem Hilpda Slc3a2 Srrd Hps4 Avpi1 Nr4a1 Ints13 Fgfr1op2 Cdpf1 Rab3gap2 Syt4
Spg11 Fosl2 Nr4a3 Atp5f1d Eprs1 Ofcc1 Mitf Usp2 Preb Slc25a3 Fos Hjurp A730008H23Rik Sugp2 Armc6 Psma2 Mrpl32 Ncald Camk2d Irf2bp2 Ldha Strap Atf4 Tpt1 Mtrr
Fastkd3 Btaf1 Slc6a17 Arih2 Wdr90 Garin1b Braf Ube2b Ubr4 Lactb2 Nup50 Ndel1 Rin2 Cyp51 Cltc Mrm1 Dguok Sae1 Dot1l Cog6 Tmem248 Taf2 Homer1 Hfe Srsf1
Tra2a Zhx2 Nphp4 Nol10 Kcnab2 Emd Mis18a Spsb2 Zbtb11 Ccni 2010109A12Rik Sphk2 Rpl18 Vgf Sgip1 Sik3 Pafah1b2 Aasdh Tax1bp1 Tmem198 Fbxo33 Chpf Atad2b Ywhaz Gpr19
Pcbp2 Neu1 Scrn3 Cirsr Arpc1a Arih1 Hp1bp3 Rfc2 Unc50 Coa5 Uri1 Parp6 Dctn4 Hmgcr Pdcd11 Atp5mk Tinf2 Ccser2 Fis1 Esyt2 Ca6 Thrap3 Exd1 Chp1 Nsun6
Arl5b Tm9sf2 Per1 Park7 Wdr75 Ing3 Smndc1 Rps29 Josd1 Mif Elk4 Chaf1b Ccnl1 Sprtn Exoc8 Impact Eif4a3 Zswim7 Ttc19 Dennd4b Mpp7 Stx12 Rpl34-ps1 Rpl34 Zxdc
Prkar1a Ncapg2 Btbd9 Dsn1 Csde1 Vps37b Gtf2h3 Eif2b1 Pnrc1 Srxn1 Pomt1 Nfkb2 Stk38l Pomp Nsd3 Herc4 Atp5mc2 Tfg Skp1 U2af1 Sgo1 Zbtb17 Ptpn23 Ints2 Fbxo5
Dnajb6 Wbp11 BC049715 Ubn1 Kifc1 Glyr1 Zfp119b Tcte3 Dynlt2a2 Ermardl1 Dynlt2a3 Ermardl2 Wdr45b Nmnat1 Lzic Pcnp Becn1 Tbca Csnk1a1 Snx4 Uchl5 Ro60 Pola2 Med21 Leng8
Errfi1 Ercc5 Trappc9 Stat3 Dusp8 Hnrnpa2b1 Cbx3 Mlst8 Abcf3 Spg7 Kifc5b Kbtbd2 Usp19 Spty2d1 Rnf20 Efcab14 Ctdp1 Ywhaq Rpl13a Nr4a2 Isca1 Ubfd1 Pik3c2a Get1 Ears2
Txnl1 Lancl2 Ccdc107 Mrpl39 Ifrd1 Cpeb1 Wdr43 Otulin Rhog Parn Mthfsd Casc3 Tgoln2 Tgoln1 Mcph1 Usp36 Slc25a39 Nabp1 Mcl1 Atp6v0c Zfp433 Pole4 Gm32687 Rbsn Rabif
Mrps33 B4galt3 Tulp4 Tra2b Atp6v0d1 Unk Rae1 Gmcl1 Ddx50 Trpm1 Spring1 Rnft2 Gtpbp10 Tmem175 Ints7 Ilf3 Hspa4 Hinfp Gak Dtl Atad2 Tex14 Spag9 Rad51c Ift172
Iba57 Eef2 Cystm1 Ins2 Gtf2f1 Ccdc93 Slc30a5 Fam234b Zfp655 Zfp959 Herpud2 Cherp Cdk15 Birc2 Ythdf3 Chmp7 Szrd1 Sowahc Septin10 Flcn Cycs Cdk13 Aplf Ppp1r15b Ppme1
Hsf1 Cops8 C2cd3 Bop1 Akap8 Spdye4b Rbak Eps8 Tor1aip2 Tor1aip1 Hk2 Chlsn Zranb1 Slc9d1 Spata2 Rnps1 Rnf114 Nbeal1 Dcun1d2 Ccnt1 Ap1g1 Zyx Zfc3h1 Wdr3 Thap2
Mterf1a Luc7l2 Fam98a Ndufaf7 Cebpz Nfu1 Lmbrd1 Serinc1 Idi1 Gfod2 Tm9sf1 Limch1 Atg16l2 Adck2 Ap1ar Tomm7 Tomm6 Tmx1 Ppp6r1 Pot1a Ankrd26 Rfx3 Washc5 Uggt2 Trp53inp2
Tedc1 Spice1 Nsmce2 Faf2 Angel2 Rpl30 Daxx Urgcp Dcp1a Txn2 Exosc4 Srrm2 Nolc1 Nek11 Dgat1 Cox7a2 Aste1 Akap11 Actr2 Mrpl17 Eif1 Txndc11 Tmem250 Rnf168 Pih1d1
Aldh16a1 Zscan21 Usp32 Ube2q1 Txnl4a Tmem14c Pstk Naa12 Sf3a2 Plekhj1 Napa Ctc1 Ddx19b Cmtr2 Ssbp1 Safb2 Safb Insig2 Ddit3 Clptm1l Cdt1 Zfp335 Ppp2ca Exo1 Thumpd3
Psph Mthfs Krt80 Cct6a Zfp874b Bcl2l13 Tbc1d7 Rrp1 Otud7b Emsy Cops7a Fancd2 Emc3 Eef1e1 Fbrsl1 Agk Trim45 Klf4 Htt Golga1 Tfap2a Cfap97 Adck5 Top1 Thap7
Selenok Uvssa Sec22a Rccd1 Mcm6 Mettl4 Zdhhc16 Ubn2 Exosc1 Ttc3 Pigp Vti1b Aacs Ucp1
